mitogen-activated protein kinase binding
Gallus gallus, Gene Ontology annotations

Binding to a mitogen-activated protein kinase.

Identifier: GO:0051019
Synonyms: MAP kinase binding; MAPK binding
Parent terms: is a protein kinase binding
Child terms with annotated genes: mitogen-activated protein kinase p38 binding (3)
Aspect: molecular function
Evidence codes: IBA biological aspect of ancestor; IEA electronic annotation

Genes annotated directly (4):
- MAPKAPK2 (MAPK activated protein kinase 2): enables, IBA
- MAPKAPK5 (mitogen-activated protein kinase-activated protein kinase 5): enables, IBA; IEA
- PPM1D (protein phosphatase, Mg2+/Mn2+ dependent 1D): enables, IBA; IEA
- TNIP1 (TNFAIP3 interacting protein 1): enables, IBA; IEA

Genes annotated directly: enables, IEA (10):
ABL1, ATF7, CDK5RAP3, DUSP1, DUSP16, GCH1, NBR1, PRKG2, SIRT1, TPR

Further genes annotated to more specific terms (2):
DUSP10, MAPK14
